# PMC6521490 F3

Organism: Homo sapiens
Source: Enrichr library PFOCR Pathways 2023
Set type: genes read from a pathway figure of a published paper
Resource: https://pfocr.wikipathways.org/

Genes (12):
- INS2
- GSN (gelsolin)
- VASP (vasodilator stimulated phosphoprotein)
- INS (insulin)
- SON (SON DNA and RNA binding protein)
- VCL (vinculin)
- ATR (ATR checkpoint kinase)
- CRK (CRK proto-oncogene, adaptor protein)
- PXN (paxillin)
- BRAF (B-Raf proto-oncogene, serine/threonine kinase)
- FYN (FYN proto-oncogene, Src family tyrosine kinase)
- SHE (Src homology 2 domain containing E)

Study: PMC6521490
